Organism: Homo sapiens
Source: Harmonizome dataset GeneSigDB Published Gene Signatures
Set type: PubMedID
Association: gene-PubMedID associations by PubMedID of publication reporting gene signature
Measurement: association by data aggregation

Genes (110):
AANAT, ABCC8, ABCF2, ADD1, AIP, ANXA5, APLP1, ARCN1, ARHGEF12, ASCL1, ATP2B2, BGLAP, CCND1, CDK2AP1, CDK5R1, CENPC, CGGBP1, CIRBP, CNN3, COPS3, CPNE7, CSE1L, CSF1, DAB2IP, DDOST,
DGKA, DGUOK, DNAJA4, DPP3, DPP6, DSP, E4F1, EIF4A1, EPHB1, ERCC2, FAT2, FCER2, FGFR1, FURIN, GCC1, GJA8, GLO1, GNAL, GNAZ, GNG12, GRB2, HLA-DQA1, HOXC6, ID4, ITPK1,
JUNB, KCNF1, KPNA4, KRT19, LAD1, MAP4, MAT2B, MSN, NDUFS4, NME2, NOTCH2, NR0B2, NTRK2, NTRK3, OGA, OSR1, PC, PDCD2, PDCD6IP, PEG10, PEPD, PLP1, PLPP2, POLG, PPP1R8,
PSMA5, PSMD1, PTPRE, QKI, RFC1, RPA1, RPL19, RPL35A, RPL7A, RPS25, SCARB1, SDC4, SELENBP1, SIAH1, SLC12A4, SNW1, SPARC, SRRM1, SSPN, SSX1, SYT11, TAFAZZIN, TALDO1, THTPA, TNF,
TNFRSF25, TRIM28, TYRO3, UBAP2, UBE3A, UGP2, VAPA, VSNL1, WNT7B, YWHAE

Gene set: 15475448-Table3
Study: PMID:15475448
Link: http://genesigdb.org/genesigdb/signaturedetail.jsp?signatureId=15475448-Table3
